# Raynaud disease

Organism: Caenorhabditis elegans
Source: Alliance of Genome Resources disease annotations
Evidence codes: IEA electronic annotation

A peripheral vascular disease that is characterized by bilateral Raynaud phenomenon, the abrupt onset of digital paleness or cyanosis in response to cold exposure or stress.

Associated genes (5):
- C32B5.7 (Peptidase C1A papain C-terminal domain-containing protein): marker via orthology, IEA based on CTSS (Hsa)
- ctl-1 (Catalase-2): marker via orthology, IEA based on CAT (Hsa)
- ctl-2 (Peroxisomal catalase 1): marker via orthology, IEA based on CAT (Hsa)
- ctl-3 (Catalase): marker via orthology, IEA based on CAT (Hsa)
- hrpk-1 (Heterogeneous nuclear ribonucleoprotein K homolog): implicated via orthology, IEA based on HNRNPK (Hsa)

Further genes annotated to more specific terms (1):
mua-3

Identifier: DOID:10300
Synonyms: hereditary cold fingers; Raynaud's disease; Raynaud's syndrome; Raynaud phenomenon; Raynauds disease
Parent terms: is a peripheral vascular disease
Child terms with annotated genes: CREST syndrome (1)
